Organism: Homo sapiens
Source: Harmonizome dataset Phosphosite Textmining Biological Term Annotations
Set type: biological term
Association: protein-biological term associations by occurrence of biological term in abstracts of publications describing phosphosite on protein
Measurement: association by text-mining

Genes (48):
NOS3 MAPK9 RB1 PIK3R1 H3C1 RORA RBL2 ETS1 ATM MAPK8 HNF4A IRS1 RIGI RARA STAT1 RARG VAV1 CDKN1B AKT1 MAP2K4 POU4F1 RELA NCOA3 HDAC2 PHF8
RXRA NR3C1 EP300 GAP43 SRC MYC ITGB1 MTOR STMN1 MAPK3 PML NCOR2 RPS6KB1 IRF3 NR2C1 MAPK14 FOXO3 IRF7 ATF2 MAPK1 CEBPA NR4A1 CREB1

Set: retinoic
